perinuclear region of cytoplasm (GO:0048471)
Caenorhabditis elegans, WormEnrichr library Coexpression Predicted GO Cellular Component 2018

Set type: genes predicted for the term from their co-expression with genes already linked to it

Genes (95):
- unc-40 (Netrin receptor unc-40)
- hsr-9 (Protein hsr-9)
- F25G6.9 (Signal recognition particle 14 kDa protein)
- gon-14 (HAT C-terminal dimerization domain-containing protein)
- srgp-1 (Rho-GAP domain-containing protein)
- smc-6 (Structural maintenance of chromosomes protein 6 homolog smc-6)
- aka-1 (FYVE-type domain-containing protein)
- snpc-1.2 (SNAPc (Small Nuclear RNA Activating Complex) homolog)
- mre-11 (Double-strand break repair protein mre-11)
- tbp-1 (TATA-box-binding protein)
- pgs-1 (CDP-diacylglycerol--glycerol-3-phosphate 3-phosphatidyltransferase)
- hpr-17 (uncharacterized protein)
- cfp-1 (CXXC-type zinc finger protein 1)
- usp28 (USP domain-containing protein;putative ubiquitin carboxyl-terminal hydrolase K02C4.3)
- mex-6 (Zinc finger protein mex-6)
- patr-1 (Protein PAT1 homolog 1)
- ima-1 (Importin subunit alpha-1)
- scc-1 (Sister chromatid cohesion protein 1)
- clk-2 (Telomere length regulation protein clk-2)
- oma-2 (CCCH-type zinc finger protein oma-2)
- ZK524.4 (SNF-related serine/threonine-protein kinase)
- lex-1 (Tat-binding homolog 7)
- mex-5 (Zinc finger protein mex-5)
- plk-1 (Serine/threonine-protein kinase plk-1)
- icp-1 (Inner centromere protein ARK-binding domain-containing protein)
- npp-10 (Nuclear pore complex protein Nup98)
- spd-2 (Spindle-defective protein 2)
- drp-1 (Dynamin-1-like protein drp-1)
- F26F2.7 (Protein TAPT1 homolog)
- pole-1 (DNA polymerase epsilon catalytic subunit)
- rad-54.L (DNA repair and recombination protein RAD54-like)
- smc-5 (Structural maintenance of chromosomes protein 5)
- gon-4 (GON-4-like protein)
- vps-16 (Vacuolar protein sorting-associated protein 16 homolog)
- msh-2 (DNA mismatch repair proteins mutS family domain-containing protein)
- kin-18 (Serine/threonine-protein kinase SULU)
- ubq-1 (Ubiquitin-related)
- edc-3 (DFDF domain-containing protein)
- wrn-1 (ATP-dependent helicase wrn-1)
- wago-1 (Argonaute protein wago-1)
- usip-1 (U6 snRNA-specific terminal uridylyltransferase)
- npp-15 (Nuclear pore complex protein 15)
- meg-4 (J domain-containing protein)
- mes-4 (Histone-lysine N-methyltransferase mes-4)
- puf-5 (Pumilio domain-containing protein 5)
- gld-3 (Defective in germ line development protein 3)
- ztf-8 (C2H2-type domain-containing protein)
- atx-3 (Ataxin-3 homolog)
- met-2 (Histone-lysine N-methyltransferase met-2)
- deps-1 (P-granule-associated protein deps-1)
- eri-1 (3'-5' exonuclease eri-1)
- lag-1 (Suppressor of hairless protein homolog)
- natc-1 (Protein MAK10 homolog)
- spn-4 (RRM domain-containing protein)
- zyg-11 (Early embryogenesis protein zyg-11)
- lat-1 (Latrophilin-like protein 1)
- dog-1 (Helicase ATP-binding domain-containing protein)
- sumv-1 (Protein sumv-1)
- glp-1 (glp-1/Notch intracellular domain)
- zyg-9 (Zygote defective protein 9)
- rcor-1 (REST corepressor rcor-1)
- him-1 (Structural maintenance of chromosomes protein 1)
- orc-1 (Origin recognition complex subunit 1)
- cyb-2.2 (Cyclin N-terminal domain-containing protein)
- supr-1 (SUPpressor of Rpm-1)
- ythc-2 (putative ATP-dependent RNA helicase spindle-E)
- hmp-2 (Armadillo/beta-catenin-like repeat protein;Beta-catenin-like protein hmp-2)
- isw-1 (Chromatin-remodeling complex ATPase chain isw-1)
- tbc-2 (PH domain-containing protein)
- tim-1 (Protein timeless homolog)
- nfx-1 (Transcriptional repressor NF-X1 homolog)
- uba-1 (E1 ubiquitin-activating enzyme)
- rtel-1 (Regulator of telomere elongation helicase 1 homolog)
- pold-1 (DNA polymerase delta catalytic subunit)
- him-17 (High Incidence of Males (increased X chromosome loss))
- mut-7 (Exonuclease mut-7)
- meg-1 (Protein meg-1)
- apr-1 (Adenomatous polyposis coli protein;Adenomatous polyposis coli protein-related protein 1)
- hira-1 (Protein HIRA;Protein HIRA-like C-terminal domain-containing protein)
- fsn-1 (F-box/SPRY domain-containing protein 1)
- cku-70 (Ku domain-containing protein)
- rrf-3 (RNA-directed RNA polymerase)
- apc-17 (Anaphase-promoting complex subunit 1)
- dna-2 (DNA replication ATP-dependent helicase/nuclease DNA2)
- meg-2 (Protein meg-2)
- sin-3 (Paired amphipathic helix protein sin-3)
- F52C6.3 (Ubiquitin-like domain-containing protein)
- apc-1 (Anaphase-promoting complex subunit 1)
- mes-1 (Protein mes-1)
- smc-4 (Structural maintenance of chromosomes protein 4)
- cpb-3 (Cytoplasmic polyadenylation element-binding protein 3)
- ima-2 (Importin subunit alpha-2)
- pos-1 (RNA-binding protein pos-1)
- ufd-3 (PUL domain-containing protein;Ubiquitin fusion degradation protein 3 homolog)
- dsb-2 (Double-Strand Break factor)
